Organism: Homo sapiens
Source: Harmonizome dataset Pathway Commons Protein-Protein Interactions
Set type: interacting protein
Association: protein-protein associations from low-throughput or high-throughput protein-protein interaction data
Measurement: association by data aggregation

Genes (3):
ELAVL1, NRF1, UBC

Set: GPD1L
glycerol-3-phosphate dehydrogenase 1-like. The protein encoded by this gene catalyzes the conversion of sn-glycerol 3-phosphate to glycerone phosphate. The encoded protein is found in the cytoplasm, associated with the plasma membrane, where it binds the sodium channel, voltage-gated, type V, alpha subunit (SCN5A). Defects in this gene are a cause of Brugada syndrome type 2 (BRS2) as well as sudden infant death syndrome (SIDS). [provided by RefSeq, Jul 2010] (NCBI Entrez Gene Database, 23171)
Link: http://www.ncbi.nlm.nih.gov/gene/23171
